# coenzyme A binding

Organism: Rattus norvegicus
Source: Gene Ontology annotations
Aspect: molecular function
Evidence codes: IDA direct assay; IPI physical interaction; ISO sequence orthology; ISS sequence or structural similarity

Binding to coenzyme A, 3'-phosphoadenosine-(5')diphospho(4')pantatheine, an acyl carrier in many acylation and acyl-transfer reactions in which the intermediate is a thiol ester.

Genes annotated directly (6):
- Acat1 (acetyl-CoA acetyltransferase 1): enables, IPI with PubChem_Compound:6816 PMID:1672610
- Alas2 (5'-aminolevulinate synthase 2): enables, IDA PMID:8407861
- Hmgcr (3-hydroxy-3-methylglutaryl-CoA reductase): enables, ISO
- Nme1 (NME/NM23 nucleoside diphosphate kinase 1): enables, ISS; ISO
- Nme2 (NME/NM23 nucleoside diphosphate kinase 2): enables, ISO
- Tmem120a (transmembrane protein 120A): enables, ISS; ISO

Identifier: GO:0120225
Synonyms: CoA binding
Parent terms: is a anion binding; is a nucleoside phosphate binding; is a heterocyclic compound binding; is a sulfur compound binding
